Organism: Mus musculus
Source: MSigDB 2026.2.Mm, Mammalian Phenotype Ontology

Members (22):
Amph, Ap1s2, Caly, Cc2d1a, Cdh2, Clta, Cltb, Dbnl, Dnajc6, Dnm1, Ip6k1, Itsn1, Pacsin1, Pip5k1c, Snap91, Ston2, Stx1a, Stx1b, Syn1, Synj1, Tbc1d24, Unc13a

Set: MP_ABNORMAL_SYNAPTIC_VESICLE_RECYCLING
any functional anomaly in the process of the fusion of a subpopulation of synaptic vesicles with the cell membrane at the active zone, the subsequent endocytosis back from the plasma membrane, the refilling of these vesicles with neurotransmitters, and trafficking back to the active zone pool of vesicles
Exact source: MP:0004770
